intestinal hexose absorption (GO:0106001)
Homo sapiens, miEAA, GO Annotations indirect mature

microRNAs (50):
- hsa-miR-1226-5p
- hsa-miR-1247-3p
- hsa-miR-1266-3p
- hsa-miR-1304-5p
- hsa-miR-140-3p
- hsa-miR-1827
- hsa-miR-1914-3p
- hsa-miR-3135a
- hsa-miR-3184-5p
- hsa-miR-335-5p
- hsa-miR-3650
- hsa-miR-3664-3p
- hsa-miR-3689d
- hsa-miR-383-3p
- hsa-miR-3914
- hsa-miR-3929
- hsa-miR-423-5p
- hsa-miR-4302
- hsa-miR-4326
- hsa-miR-4433a-3p
- hsa-miR-4478
- hsa-miR-4649-3p
- hsa-miR-4695-5p
- hsa-miR-4722-5p
- hsa-miR-4768-3p
- hsa-miR-4790-3p
- hsa-miR-485-5p
- hsa-miR-510-5p
- hsa-miR-512-5p
- hsa-miR-5194
- hsa-miR-649
- hsa-miR-665
- hsa-miR-670-3p
- hsa-miR-6733-3p
- hsa-miR-6734-5p
- hsa-miR-6738-5p
- hsa-miR-6799-5p
- hsa-miR-6802-5p
- hsa-miR-6808-5p
- hsa-miR-6815-5p
- hsa-miR-6834-5p
- hsa-miR-6851-5p
- hsa-miR-6865-5p
- hsa-miR-6884-5p
- hsa-miR-6893-5p
- hsa-miR-7160-5p
- hsa-miR-7977
- hsa-miR-873-5p
- hsa-miR-9-5p
- hsa-miR-940
